Organism: Mus musculus
Source: singleCellBase
Tissue: Heart

Markers, PMID 33176168 (3):
- Tbx1 (T-box 1)
- Isl1 (ISL1 transcription factor, LIM/homeodomain)
- Fgf10 (fibroblast growth factor 10)

Cell type: Second heart field, Heart
Papers: Capturing Cardiogenesis in Gastruloids
